Organism: Schizosaccharomyces pombe
Source: PomBase single-locus phenotype annotations

Genes whose perturbation gives this phenotype (6):
- vps4 (AAA family ATPase Vps4): vps4delta (deletion, microscopy) PMID:41259369
- gsa1 (glutathione synthetase large and small subunit Gsa1): gsa1delta (deletion, microscopy) PMID:41259369
- pgr1 (glutathione reductase Pgr1;glutathione-disulfide reductase Pgr1): pgr1delta (deletion, microscopy) PMID:41259369
- lem2 (LEM domain nuclear inner membrane protein Heh1/Lem2): lem2delta (deletion, microscopy) PMID:41259369
- gcs1 (glutamate-cysteine ligase Gcs1): gcs1delta (deletion, microscopy) PMID:41259369
- cdc22 (ribonucleoside reductase large subunit Cdc22): cdc22-M45 (unknown, Not assayed or wild type, microscopy) PMID:41259369

Phenotype: FYPO:0010034
Identifier: FYPO:0010034
